Curated Gene Ontology annotations of one organism
Evidence codes: EXP inferred from experiment; IDA direct assay; IPI physical interaction; ISS sequence or structural similarity

extracellular region (cellular component, GO:0005576)
- endoSd (Endo-beta-N-acetylglucosaminidase EndoSd): located in, EXP PMID:27200457

host extracellular region (cellular component, GO:0043655)
- endoSd: located in, ISS

symbiont-mediated evasion of host immune response (biological process, GO:0042783)
- endoSd: involved in, IDA PMID:27200457

fibronectin binding (molecular function, GO:0001968)
- fnbA (Fibronectin binding protein): enables, EXP (has input UniProtKB:P07589) PMID:8576127; enables, IPI with UniProtKB:P07589 PMID:8576127

mannosyl-glycoprotein endo-beta-N-acetylglucosaminidase activity (molecular function, GO:0033925)
- endoSd: enables, IDA (has input UniProtKB:P01857; has input UniProtKB:P01859; has input UniProtKB:P01860; has input UniProtKB:P01861) PMID:27200457

protein binding (molecular function, GO:0005515)
- fnbA: enables, IPI with UniProtKB:P07589 PMID:8576127
- fnbB (Fibronectin binding protein): enables, IPI with UniProtKB:P02751 PMID:11377428; enables, IPI with UniProtKB:P02751 PMID:12736686

Organism: Streptococcus dysgalactiae
